# glycolate biosynthetic process (GO:0046295)

Organism: Homo sapiens
Source: miEAA, GO Annotations indirect mature

microRNAs (12):
hsa-miR-135b-3p, hsa-miR-203a-3p, hsa-miR-222-3p, hsa-miR-26b-5p, hsa-miR-3674, hsa-miR-3929, hsa-miR-4438, hsa-miR-4478, hsa-miR-5680, hsa-miR-6806-5p, hsa-miR-92a-3p, hsa-miR-92b-3p
